Phenotype: ceratobranchial 2 bone
Species: Danio rerio
Database: ZFIN single-gene phenotypes, by affected structure or process
Description: Ceratobranchial bone that is bilaterally paired and articulates laterally with epibranchial 2 cartilage or bone and medially with the cartilage between the basibranchials. Gill rakers are present on the anterior and posterior margins.
Identifier: ZFA:0001242
Parent terms: is a ceratobranchial bone; part of pharyngeal arch 4 skeleton
Aspect: zebrafish anatomy

Genes whose perturbation gives this phenotype (1):
- trpm7 (transient receptor potential cation channel, subfamily M, member 7): (ossified) trpm7<j124e1/j124e1> ZDB-PUB-050413-15
